DisGeNET Gene-Disease Associations
Organism: Homo sapiens
Source: Harmonizome
Gene-disease associations sourced from curated repositories, GWAS catalogues, animal models and the scientific literature

## Peripheral Vascular Insufficiency
Genes: ADM

## Heparin Cofactor Ii Deficiency (Disorder)
Genes: F5, PI4KA, PRODH, SERPIND1

## Autism, Severe
Genes: ADNP, MAOA

## Epidermal Necrosis
morphological changes resulting from pathological death of the epidermal layer of skin; usually due to irreversible damage (Mammalian Phenotype Ontology, MP_0001220)
Genes: GZMB

## Progeria Syndrome, Childhood-Onset
Genes: LMNA

## Stxbp2 Deficiency
Genes: FHL5

## Retroperitoneal Mass
Genes: COX8A, HAS2, KIT, PLAG1, SMUG1

## Abnormal Cerebral Artery Morphology
Genes: HOXA1, NDE1, TRAF7

## Eye Disorder Due To Diabetes Mellitus
Genes: AKR1B1, ANGPTL4, HIF1A

## Cervical Spondylosis
Genes: CAPN1, MMP3, TRIM14, VDR

## Vascular Graft Infection
Genes: PCYT1A, SMUG1

## Polyglucosan Body Disease, Adult Form
Genes: GBE1, TARDBP, TGM5

## Pseudoxanthoma Elasticum, Modifier Of Severity Of
Genes: XYLT2

## Narrow Angle
Genes: AKR1C4, RUNX1T1

## Carcinoid Heart Disease
Genes: CHGA, SST

## Childhood Progressive Bulbar Palsy
Genes: SLC52A3

## Cronkhite-Canada Syndrome
Genes: PTEN, STK11

## Deficiency Of Acetyl-Coa Acyltransferase (Disorder)
Genes: ACAT1, ACAT2

## Cerebral Ataxia
Genes: ATXN7, RAD51C

## Acute Inferior Myocardial Infarction
Genes: COX8A, SULT2A1, ZAP70

## Harmful Use Of Ketamine
Genes: HCRT, POMC

## Thyroid Papillary Adenoma
Genes: BRCA2

## Ebv-Related Malignant Neoplasm
Genes: CD70

## Supranuclear Palsy, Progressive, 1, Atypical
Genes: MAPT

## Vasculopathy, Retinal, With Cerebral Leukodystrophy
Genes: ATRIP, TREX1

## Auditory Neuropathy, Autosomal Dominant, 1
Genes: DIAPH3, PCDH9

## Acute Hiv Syndrome
Genes: FAS

## Juvenile Macular Degeneration
Genes: ABCA4, CNGB3, ELOVL4, RS1

## Partial Nephrogenic Diabetes Insipidus
Genes: AQP2, AVPR2

## Paraneoplastic Syndromes, Ocular
Genes: HSPA8

